Transcription factor: DBX2 (developing brain homeobox 2)
Species: Homo sapiens
Database: ChEA3 tissue library, prostate
Content: genes co-expressed with the factor in samples of this tissue

Co-expressed genes (300):
MAGEL2, SLITRK6, DDX43P3, IGHV7-81, VIL1, SSX9P, GRM8, IQSEC2, PEG10, CLRN3, CSRNP2, RP4-725G10.4, AC010091.1, RP13-16H11.9, FAM111B, PRSS41, GUCY2D, AF277315.13, SSX6P, CGB2, SSX3, ALDH3A2, SMC1B, SSX2B, IGLVI-56,
CCND1, APLN, BMP6P1, ZNF729, HBE1, RP11-402P6.15, RP3-422G23.4, MAGEC2, DPEP3, CTAG1B, MAGEB2, SSX2, DPPA5, RP11-1E11.1, NHERF4, TMT1A, RALGPS2, RGS2, CTAG1A, PON1, GUCY1A2, DCT, SLC47A1P1, TM4SF5, CTD-3187F8.6,
ZNF98, MSI1, CGN, JPH3, GRIN2D, AC005307.3, GABRB1, ZNF716, FEM1AP1, IGHVII-78-1, ZNF492, GFY, RP1-142F18.2, EPHA3, C2CD5, IGLVV-58, FEM1AP2, KNOP1P5, SV2A, VN1R87P, SRRM3, CALY, GPR37, SMPDL3A, MAGEA4,
CCKBR, AVPR1A, TMT1B, ACRBP, ASB9, NKX2-5, CDKN1B, A1CF, ABRACL, CH507-210P18.3, CILP2, AC255093.1, ADSS1, CTAG2, VWA5B2, ANKRD26P1, HSPB1, RP11-407N17.3, KIF5A, ESRRB, MFSD6L, DOK6, IRX5, GABRA1, ACY3,
KRAS, EZHIP, AC104073.1, POU4F2, FAM20B, RASA4, TPTE, ZNF681, MTND1P14, RP11-266L9.6, YBX2, GABRB2, LL22NC03-30E12.13, LL0YNC03-29C1.1, SGCZ, AC255093.2, RP11-746P2.3, GPR162, AGGF1P2, ENTREP2, DDI1, CASKIN1, IGHV3-79, HNF1A, RP11-22B23.1,
OR51B4, ZNF789, PAWRP1, ZNF723, NUCKS1, PBLD, RP11-763B22.7, RP11-75L1.2, ANKRD26P3, OCA2, PPP1R1A, RP11-561N12.2, SLC35E1P1, GON4L, HNF4G, PWWP2AP1, PAN2, IGLVIV-59, ZNF676, AGGF1P10, PXMP2, RHOT1P2, SEMA6A, DCAF12L2, RP11-1217F2.22,
RP11-666O2.4, RP11-71C5.2, RP11-295D4.7, MUC13, RP11-666O2.1, KIFAP3, HNRNPA1P45, FOXO1B, VN1R110P, PLET1, SOCS2P2, PTH2, RP11-206L10.17, RP11-290D2.5, MYRF, PAPSS1, RP11-123C21.1, STX8P1, RIBC2, ZMYND19P1, REPS1, SOX5, ARF1P2, SLC25A1P3, KLF17P1,
GAS2, SPDYC, PRSS21, PPY2P, AP000445.1, IRX3, PTGDR, RP11-330L19.2, MTCO1P39, MLLT10P1, RPL17P40, RP11-408I18.9, KNOP1P2, CCDC70, CGB1, ASB9P1, OR8Q1P, PRH2, SCGB1C1, ENPP7P5, RASGEF1A, RSL24D1P3, TAS2R63P, GOLGA8S, RP11-22B23.2,
OSBPL9P4, POU3F2, TBC1D3JP, TDRD9, PCDH20, RHOT1P1, RP11-417P24.1, RPRD2, RPL31P50, ARHGAP20, RP11-69H7.4, NMTRQ-TTG12-1, TM6SF2, HIGD1C, TCF15, ALG10B, TRAV8-6, OR8A1, MEIOB, SSTR1, RP11-407N8.4, RPL13P4, RP3-406C18.2, KCNMB4, RP11-708L7.7,
POM121L13P, TVP23CP2, CBX5, TECTA, SNAP91, ZBTB41, RP11-972L6.2, SLC38A4, PTTG1P1, DRC2, CR769776.3, RP11-551L14.7, ADGRB1, WDR17, RIMS3, RP11-227G15.6, HLA-DQB1, TRAJ45, JAKMIP2, POLE, SRMP2, HNRNPA3P5, GRIK4, TAS2R10, C12orf56,
CTAGE3P, SLAIN1, CTD-2547E10.5, BNIP3P30, RP11-172C16.5, LIPT1P1, SLC17A7, NACAP8, LETMD1, SERPINE4P, TPR, RP11-340C20.3, RP11-242D8.3, NCR3LG1, RP11-20I6.1, BAZ2A, RP11-295B17.6, HNRNPA1, TRAJ13, GNB3, WBP1LP7, RPL18P10, NLRP14, SPINK1, GABRA6,
WDR72, TPSG1, HABP2, ALDH5A1, MLLT10P2, AF146191.6, PLA2G3, CACNA2D4, RP11-843B15.3, SYT10, DSCAML1, HMOX2, C5, CYCSP29, MYF6, HNRNPA1P29, RARRES2P4, IGHVII-74-1, RBM22P3, RP4-816N1.8, ATP5PBP5, REREP1Y, CYCSP40, RPS20P33, NEMP1
